GO0043523 regulation of neuron apoptotic process
Homo sapiens, miEAA, miRWalk GO mature

microRNAs (35):
- hsa-miR-92b-3p
- hsa-miR-335-5p
- hsa-miR-130b-3p
- hsa-miR-186-5p
- hsa-miR-93-5p
- hsa-miR-1-3p
- hsa-miR-23a-3p
- hsa-miR-122-5p
- hsa-miR-26b-5p
- hsa-miR-185-5p
- hsa-miR-132-3p
- hsa-miR-181c-5p
- hsa-miR-203a-3p
- hsa-miR-124-3p
- hsa-miR-192-5p
- hsa-miR-205-5p
- hsa-miR-877-5p
- hsa-miR-215-5p
- hsa-let-7i-5p
- hsa-miR-769-3p
- hsa-miR-181a-5p
- hsa-miR-18a-3p
- hsa-miR-21-5p
- hsa-miR-92a-3p
- hsa-miR-98-5p
- hsa-miR-302b-3p
- hsa-let-7b-5p
- hsa-miR-484
- hsa-miR-222-3p
- hsa-miR-20a-5p
- hsa-miR-7-5p
- hsa-miR-1296-5p
- hsa-miR-10a-5p
- hsa-miR-19b-3p
- hsa-miR-16-5p
